Phenotype: Hypoplasia of right ventricle
Species: Homo sapiens
Database: Human Phenotype Ontology gene annotations
Description: Underdevelopment or reduced size of the heart right ventricle, often due to a reduced number of cells.
Identifier: HP:0004762
Synonyms: Heart right ventricle hypoplasia; Small right heart chamber; Underdeveloped right heart chamber
Parent terms: is a Abnormal right ventricle morphology

Genes with this phenotype in their diseases (4):
- PLD1 (phospholipase D1): cardiac valvular defect, developmental (OMIM:212093, 1/6)
- GATA6 (GATA binding protein 6): Pancreatic hypoplasia-diabetes-congenital heart disease syndrome (ORPHA:2255, occasional)
- TBX5 (T-box transcription factor 5): Holt-Oram syndrome (OMIM:142900, 1/1)
- MMP21 (matrix metallopeptidase 21): heterotaxy, visceral, 7, autosomal (OMIM:616749)
